Organism: Homo sapiens
Source: ChEA3 tissue library, endocrine glands
Content: genes co-expressed with the factor in samples of this tissue

Co-expressed genes (300):
TNFRSF10D, SPATA25, IQCJ, TMEM95, SNX8, MTCO1P4, CICP16, ATF4, AP001331.1, NUTM2E, WASHC2C, MARK2P6, DLX2, FOXD3, SLC23A1, AP000350.6, RP11-456P18.2, POU1F1, UAP1L1, RP1-102G20.2, RP11-779O18.2, MTND1P5, KRT18P4, KISS1, GALR2,
CNTF, SAP18P3, SACK1G, ST13P21, SLC25A44, RP11-365D23.2, ALOXE3, RP4-764D2.1, REC114, VN1R11P, RP11-1006G14.5, RP11-430G17.1, CTB-60B18.10, POU4F3, OR2L2, AP5Z1, FOXD4L6, TEAD1, PABPN1L, APOBEC4, WASHC2A, GARIN5B, ASS1P12, ATP6V1C1, RP11-1281K21.1,
PGAM1P3, FUT5, OGFOD1P1, TMEM74, SMARCE1P3, REXO1L8P, WASHC5, DVL2, LATS2, PPP1R2P6, KRT8P29, GHC-602D8.2, NPTN, FNDC7, SLC7A5P1, REXO1L11P, OR7E100P, TSC1, EPHA6, FBXO28, SNAI1, SIGLEC18P, CALHM4, CTSA, RP6-99M1.1,
CTD-2396E7.7, AC006355.3, OR5AU1, MRPS15P1, ZNF207, SPATA2, RBM19, AFF4, OVGP1, PPRC1, FREY1, MTCO2P4, TRHR, SNX32, GPR152, SLC9A3P1, WDR26, RP11-727F15.14, OR2L13, TEX13D, C8orf88, DCDC2C, ADAM11, FOXD4, GTF2H1,
ZNF79, SLC10A5P1, MICU1, NUDT17, MAP3K19, ATP6V0D1, ATP6V1H, KLRC3, RP11-361M10.3, RP11-18B3.3, RAB5CP2, TRIM64EP, OTP, CHM, RPL12P24, THOC6, CTD-2623N2.3, SENP3, PSMD1, RP3-391O22.3, LRRC37A15P, CREBRF, GOLT1A, RP1-232L22__A.1, FOXD4L1,
OPN5, RPS3AP2, PRPS1P2, TFAP2E, ZBTB40, MEP1B, BICD1P1, MCOLN1, NDUFAF4P4, ZFYVE26, ATG14, PEA15, RP11-417N10.3, FKBP15, RP11-339B21.8, LAMP1, CLIC4P2, SNX16, NTF6A, AC079112.1, GNPDA1, KDM5C, CLDN19, AC004945.1, UBR5,
IGHEP1, CCDC17, MROH4P, ATP6V0E1, KIDINS220, CDCP2, TRIM60P19, PAQR6, SLCO1B3, FNDC11, LHX4, GPATCH3, CRY1, MAP1LC3B, NPM1P26, TINCR, LY96, TEX28, CREB5, CCDC169-SOHLH2, CYP2T3P, RP1-102G20.4, ADNP2, RP11-576N17.4, SRSF3,
STPG3, HCFC1, SNAPC1, GPR79P, CLK3P2, SLC22A6, RFPL4A, CEP162, TAF2, IMMP1LP3, RP11-564C24.1, PDC, RP1-138B7.4, CD300LB, OR10V2P, PAPOLB, MARK3P3, TNKS2, AOC2, FRG2EP, LGALS8, HSPE1P22, SPMIP9, KYAT1, SLFN12,
RP5-1065J22.4, LINGO3, SRP72P2, AMDHD2, DIP2B, GBA1, MRPS31P2, CBARP, RP11-20I23.3, CIAO2AP2, GRM2, CYCSP55, PRDX3P3, TTC24, SLC12A6, CTNS, RP11-723O4.3, RP11-14I17.1, PABPC1, PPT1, OSTM1, WNT8B, ASAP1, CLCA3P, RP11-686D22.3,
LRRC37B, HNRNPC, HEXB, RP11-686D22.7, STX3, RP1-186E20.1, JPH3, FLCN, AP000648.6, RB1CC1, TAS2R5, ELK1, TRIM75, RNF114, PHLDA2, TCF24, CDK5R1, RP11-46A10.8, LCE1B, ASXL2, AC006486.9, CEP295NL, ULBP1, DIAPH3, SLC25A6P5,
DOHH, UTP20, MXD1, GOLGA6D, IMPDH1P4, TEX10, RNF185, RP11-737O24.3, UBR4, SEC31B, GNAT1, VHLL, VPS41, LZTFL1, TCEA1P4, GLMP, ZKSCAN8P2, RAB44, TRPM7, UBN1, SH2D5, RP11-338C15.2, DPPA2P2, TMBIM6, CTB-179I1.1,
SLC35G6, RPS20P35, CHRM4, FAM209A, HTR5BP, AKT1S1, RC3H2, MAFG, PUM1, RRAGC, SPNS1, KHDC4, CLEC4A, PIP5K1A, SLC3A2, IL17C, VN1R13P, KRT18P9, RP11-45M22.4, TPTE2, RP11-382M14.1, CTD-2033A16.2, TMEM235, TET3, ATG3

Transcription factor: NHLH1 (nescient helix-loop-helix 1)
